preribosome, large subunit precursor
Schizosaccharomyces pombe, Gene Ontology annotations

A preribosomal complex consisting of 27SA, 27SB, and/or 7S pre-rRNA, 5S rRNA, ribosomal proteins including late-associating large subunit proteins, and associated proteins; a precursor of the eukaryotic cytoplasmic large ribosomal subunit.

Identifier: GO:0030687
Parent terms: is a preribosome
Child terms with annotated genes: Noc1p-Noc2p complex (3); Noc2p-Noc3p complex (3)
Aspect: cellular component
Evidence codes: IBA biological aspect of ancestor; IEA electronic annotation; ISO sequence orthology

Genes annotated directly (5):
- erb1 (WD repeat/BOP1NT protein): part of, IBA; IEA
- ppp1 (pescadillo-family ribosome biogenesis protein): part of, IEA
- rsa3 (ribosome assembly protein Rsa3): part of, ISO PMID:21270388
- spb1 (rRNA methyltransferase Spb1): part of, IBA; IEA
- ytm1 (ribosome biogenesis protein Ytm1): part of, IBA; IEA

Genes annotated directly: part of, IBA (11):
- dbp10 (ATP-dependent RNA helicase Dbp10)
- ebp2 (rRNA processing protein Ebp2)
- mak16 (nuclear HMG-like acidic protein Mak16)
- mrt4 (mRNA turnover and ribosome assembly protein Mrt4)
- nip7 (RNA-binding and ribosome biogenesis protein)
- nsa2 (ribosome biogenesis protein nsa2)
- rei1 (ribosome biogenesis protein)
- rpf1 (Brix domain-containing protein Rpf1)
- rrs1 (ribosome biogenesis protein Rrs1)
- SPOM_SPAC1B9.03C (ribosome biogenesis protein)
- wdr74 (ribosome biogenesis protein wdr74)

Genes annotated directly: part of, ISO (6):
SPOM_SPCC23B6.02C, sdo1, sqt1, rlp24, nop16, rlp7

Further genes annotated to more specific terms (4):
noc1 noc201 noc202 noc3
